# GOBP_NEGATIVE_REGULATION_OF_NEURON_PROJECTION_DEVELOPMENT

Organism: Homo sapiens
Source: MSigDB 2026.2.Hs, GO biological process

negative regulation of neuron projection development

Members (106):
- PTEN (phosphatase and tensin homolog)
- ACP4 (acid phosphatase 4)
- DIP2B (DIP2 acetate--CoA ligase B (putative))
- MCF2 (MCF.2 cell line derived transforming sequence)
- INPP5F (inositol polyphosphate-5-phosphatase F)
- ARHGAP4 (Rho GTPase activating protein 4)
- PTPN1 (protein tyrosine phosphatase non-receptor type 1)
- MAP2 (microtubule associated protein 2)
- KIAA0319 (KIAA0319)
- WNT3A (Wnt family member 3A)
- SLIT1 (slit guidance ligand 1)
- CBFA2T2 (CBFA2/RUNX1 partner transcriptional co-repressor 2)
- EFNB2 (ephrin B2)
- TSKU (tsukushi, small leucine rich proteoglycan)
- SPOCK1 (SPARC (osteonectin), cwcv and kazal like domains proteoglycan 1)
- IL15RA (interleukin 15 receptor subunit alpha)
- NGEF (neuronal guanine nucleotide exchange factor)
- PMP22 (peripheral myelin protein 22)
- ULK1 (unc-51 like autophagy activating kinase 1)
- DENND5A (DENN domain containing 5A)
- HES1 (hes family bHLH transcription factor 1)
- RAB29 (RAB29, member RAS oncogene family)
- RUFY3 (RUN and FYVE domain containing 3)
- DGUOK (deoxyguanosine kinase)
- MIR219A1 (microRNA 219a-1)
- EPHA4 (EPH receptor A4)
- GFI1 (growth factor independent 1 transcriptional repressor)
- MAG (myelin associated glycoprotein)
- THY1 (Thy-1 cell surface antigen)
- RTN4 (reticulon 4)
- RIT2 (Ras like without CAAX 2)
- MT3 (metallothionein 3)
- SLIT2 (slit guidance ligand 2)
- DCC (DCC netrin 1 receptor)
- PAQR3 (progestin and adipoQ receptor family member 3)
- RGMA (repulsive guidance molecule BMP co-receptor a)
- ARF6 (ARF GTPase 6)
- TRAK2 (trafficking kinesin protein 2)
- APOE (apolipoprotein E)
- SEMA3G (semaphorin 3G)
- PTPN9 (protein tyrosine phosphatase non-receptor type 9)
- DKK1 (dickkopf Wnt signaling pathway inhibitor 1)
- CDKL3 (cyclin dependent kinase like 3)
- GRM5 (glutamate metabotropic receptor 5)
- CRMP1 (collapsin response mediator protein 1)
- NLGN1 (neuroligin 1)
- ADCY6 (adenylate cyclase 6)
- EFNB3 (ephrin B3)
- STX1B (syntaxin 1B)
- MDM2 (MDM2 proto-oncogene)
- SEMA3A (semaphorin 3A)
- SEMA6C (semaphorin 6C)
- RTN4RL1 (reticulon 4 receptor like 1)
- CDH1 (cadherin 1)
- THOC2 (THO complex subunit 2)
- SEMA5A (semaphorin 5A)
- MINAR1 (membrane integral NOTCH2 associated receptor 1)
- AMIGO3 (adhesion molecule with Ig like domain 3)
- TRIM46 (tripartite motif containing 46)
- ZNF296 (zinc finger protein 296)
- ULK2 (unc-51 like autophagy activating kinase 2)
- STMN3 (stathmin 3)
- BCL11A (BCL11 transcription factor A)
- RTN4RL2 (reticulon 4 receptor like 2)
- DTNBP1 (dystrobrevin binding protein 1)
- ITM2C (integral membrane protein 2C)
- FIGNL2 (fidgetin like 2)
- CARM1 (coactivator associated arginine methyltransferase 1)
- RTN4R (reticulon 4 receptor)
- PTPRO (protein tyrosine phosphatase receptor type O)
- MYLIP (myosin regulatory light chain interacting protein)
- MGARP (mitochondria localized glutamic acid rich protein)
- DRAXIN (dorsal inhibitory axon guidance protein)
- PRAG1 (PEAK1 related, kinase-activating pseudokinase 1)
- ZNF365 (zinc finger protein 365)
- GDI1 (GDP dissociation inhibitor 1)
- FGF13 (fibroblast growth factor 13)
- BAG5 (BAG cochaperone 5)
- DPYSL3 (dihydropyrimidinase like 3)
- STMN2 (stathmin 2)
- DAB2 (DAB adaptor protein 2)
- FKBP4 (FKBP prolyl isomerase 4)
- SPP1 (secreted phosphoprotein 1)
- KREMEN1 (kringle containing transmembrane protein 1)
- NEU4 (neuraminidase 4)
- RNF6 (ring finger protein 6)
- SEMA6D (semaphorin 6D)
- HDAC2 (histone deacetylase 2)
- CIB1 (calcium and integrin binding 1)
- CERS2 (ceramide synthase 2)
- EFNA1 (ephrin A1)
- LRRK2 (leucine rich repeat kinase 2)
- KANK1 (KN motif and ankyrin repeat domains 1)
- LPAR1 (lysophosphatidic acid receptor 1)
- EPHA7 (EPH receptor A7)
- LRP4 (LDL receptor related protein 4)
- RTCA (RNA 3'-terminal phosphate cyclase)
- MIR210 (microRNA 210)
- SNAPIN (SNAP associated protein)
- PTPRS (protein tyrosine phosphatase receptor type S)
- NR2F1 (nuclear receptor subfamily 2 group F member 1)
- PAFAH1B1 (platelet activating factor acetylhydrolase 1b regulatory subunit 1)
- PTPRG (protein tyrosine phosphatase receptor type G)
- CD38 (CD38 molecule)
- GAK (cyclin G associated kinase)
- TRPV4 (transient receptor potential cation channel subfamily V member 4)

Exact source: GO:0010977
